spermatogenic failure 39
Rattus norvegicus, Alliance of Genome Resources disease annotations

A spermatogenic failure characterized by multiple morphologic anomalies of the sperm flagellum, lack of the outer dynein arms in the flagella, and asthenozoospermia that has material basis in homozygous or compound heterozygous mutation in the DNAH17 gene on chromosome 17q25.3.

Identifier: DOID:0111926
Synonyms: DNAH17-RELATED CONDITION; SPGF39
Parent terms: is a autosomal recessive disease; is a spermatogenic failure
Evidence codes: IEA electronic annotation

Associated genes (1):
- Dnah17 (dynein, axonemal, heavy chain 17): implicated via orthology, IEA based on DNAH17 (Hsa), Dnah17 (Mmu)
